Organism: Homo sapiens
Source: TransmiR v3, ChIP-seq

Level 1: binding at a predicted promoter (66):
hsa-mir-10394, hsa-mir-10395, hsa-mir-10396a, hsa-mir-10398, hsa-mir-1183, hsa-mir-12119, hsa-mir-12126, hsa-mir-12136, hsa-mir-1226, hsa-mir-1234, hsa-mir-1243, hsa-mir-1244-1, hsa-mir-128-1, hsa-mir-139, hsa-mir-146b, hsa-mir-1470, hsa-mir-2467, hsa-mir-2861, hsa-mir-3124, hsa-mir-3139, hsa-mir-3140, hsa-mir-3202-1, hsa-mir-339, hsa-mir-3648-2, hsa-mir-3691,
hsa-mir-3692, hsa-mir-3928, hsa-mir-3960, hsa-mir-4433b, hsa-mir-4440, hsa-mir-4441, hsa-mir-4508, hsa-mir-4519, hsa-mir-4638, hsa-mir-4642, hsa-mir-4666b, hsa-mir-4690, hsa-mir-4706, hsa-mir-4728, hsa-mir-4748, hsa-mir-4754, hsa-mir-4779, hsa-mir-5004, hsa-mir-5087, hsa-mir-5088, hsa-mir-548al, hsa-mir-564, hsa-mir-5692c-2, hsa-mir-5706, hsa-mir-6073,
hsa-mir-636, hsa-mir-638, hsa-mir-6505, hsa-mir-6515, hsa-mir-658, hsa-mir-671, hsa-mir-6764, hsa-mir-6793, hsa-mir-6796, hsa-mir-6799, hsa-mir-6810, hsa-mir-6842, hsa-mir-7705, hsa-mir-8072, hsa-mir-8075, hsa-mir-8082

Level 2: binding at a promoter supported by high-throughput data (133):
- hsa-mir-3192
- hsa-mir-548ar
- hsa-mir-3677
- hsa-mir-7110
- hsa-mir-3654
- hsa-mir-103a-1
- hsa-mir-6806
- hsa-mir-4727
- hsa-mir-6889
- hsa-mir-937
- hsa-mir-6776
- hsa-mir-4677
- hsa-mir-7108
- hsa-mir-4664
- hsa-mir-1285-1
- hsa-mir-628
- hsa-mir-940
- hsa-mir-579
- hsa-mir-6849
- hsa-mir-22
- hsa-mir-3176
- hsa-mir-6758
- hsa-mir-5187
- hsa-mir-4744
- hsa-mir-4781
- hsa-mir-6847
- hsa-mir-6869
- hsa-mir-6755
- hsa-mir-548e
- hsa-mir-4663
- hsa-mir-5089
- hsa-mir-4723
- hsa-mir-4434
- hsa-mir-6877
- hsa-mir-1289-1
- hsa-mir-601
- hsa-mir-6878
- hsa-mir-4295
- hsa-mir-6800
- hsa-mir-7974
- hsa-mir-6803
- hsa-mir-4657
- hsa-mir-5094
- hsa-mir-6751
- hsa-mir-4745
- hsa-mir-3652
- hsa-mir-3941
- hsa-mir-1914
- hsa-mir-6766
- hsa-mir-6853
- hsa-mir-6769a
- hsa-mir-4651
- hsa-mir-5001
- hsa-mir-32
- hsa-mir-5697
- hsa-mir-4517
- hsa-mir-922
- hsa-mir-4721
- hsa-mir-4753
- hsa-mir-7106
- hsa-mir-1290
- hsa-mir-6884
- hsa-mir-5009
- hsa-mir-1288
- hsa-mir-1292
- hsa-mir-4786
- hsa-mir-659
- hsa-mir-4448
- hsa-mir-505
- hsa-mir-6802
- hsa-mir-1271
- hsa-mir-3611
- hsa-mir-6862-1
- hsa-mir-580
- hsa-mir-6785
- hsa-mir-4750
- hsa-mir-548aw
- hsa-mir-7150
- hsa-mir-6791
- hsa-mir-3607
- hsa-mir-611
- hsa-mir-5090
- hsa-mir-3157
- hsa-mir-4681
- hsa-mir-6816
- hsa-mir-1236
- hsa-mir-644a
- hsa-mir-4743
- hsa-mir-3165
- hsa-mir-6851
- hsa-mir-555
- hsa-mir-562
- hsa-mir-4467
- hsa-mir-4738
- hsa-mir-3942
- hsa-mir-1255b-2
- hsa-mir-6516
- hsa-mir-1825
- hsa-mir-1909
- hsa-mir-4485
- hsa-mir-6850
- hsa-mir-3655
- hsa-mir-6804
- hsa-mir-6125
- hsa-mir-4749
- hsa-mir-939
- hsa-mir-3656
- hsa-mir-6797
- hsa-mir-4793
- hsa-mir-943
- hsa-mir-5587
- hsa-mir-6873
- hsa-mir-95
- hsa-mir-3160-1
- hsa-mir-589
- hsa-mir-6852
- hsa-mir-6752
- hsa-mir-5584
- hsa-mir-320a
- hsa-mir-3130-2
- hsa-mir-5091
- hsa-mir-6862-2
- hsa-mir-6848
- hsa-mir-4730
- hsa-mir-3917
- hsa-mir-6834
- hsa-mir-4695
- hsa-mir-3158-1
- hsa-mir-361
- hsa-mir-647
- hsa-mir-548bb
- hsa-mir-6133
- hsa-mir-21

Transcription factor: SIX5 (SIX homeobox 5)
